Organism: Homo sapiens
Source: Harmonizome dataset CTD Gene-Chemical Interactions
Set type: chemical
Association: gene-chemical associations by manual literature curation
Measurement: association by literature curation

Genes (14):
- PARP1 (poly(ADP-ribose) polymerase 1)
- SELL (selectin L)
- CASP3 (caspase 3)
- CLU (clusterin)
- KCNE1 (potassium voltage-gated channel subfamily E regulatory subunit 1)
- SULT1A1 (sulfotransferase family 1A member 1)
- CASP9 (caspase 9)
- TNF (tumor necrosis factor)
- ITGB2 (integrin subunit beta 2)
- SULT1A4 (sulfotransferase family 1A member 4)
- BCL2 (BCL2 apoptosis regulator)
- ITGAM (integrin subunit alpha M)
- SULT1E1 (sulfotransferase family 1E member 1)
- KCNQ1 (potassium voltage-gated channel subfamily Q member 1)

Gene set: ropivacaine
The piperidinecarboxamide obtained by the formal condensation of N-propylpipecolic acid and 2,6-dimethylaniline. (Chemical Entities of Biological Interest Ontology, CHEBI_60802)
Link: http://ctdbase.org/detail.go?type=chem&acc=C037663
